# GOMF_NADPPLUS_BINDING

Organism: Mus musculus
Source: MSigDB 2026.2.Mm, GO molecular function

NADP+ binding

Members (6):
Akr1b10, Akr1b8, Akr1c21, Gmds, Hsd17b1, Me3

Exact source: GO:0070401
